Organism: Homo sapiens
Source: DisGeNET, all sources
Class: Neoplastic Process

Score below 0.1, mostly text-mined (10):
FOS, RUNX2, FOSB, H3-3A, H3-3B, MT-CO2, PTGS2, USP6, SMUG1, MTCO2P12

Disease: Osteoid osteoma
UMLS: C0029441
